Gene set: Hypomagnesemia
Species: Homo sapiens
Database: Enrichr library DisGeNET
Set type: genes associated with a disease
Resource: https://www.disgenet.org

Genes (16):
- CACNA1S (calcium voltage-gated channel subunit alpha1 S)
- CASR (calcium sensing receptor)
- CLDN16 (claudin 16)
- CLDN19 (claudin 19)
- CNNM2 (cyclin and CBS domain divalent metal cation transport mediator 2)
- EGF (epidermal growth factor)
- FXYD2 (FXYD domain containing ion transport regulator 2)
- GABRA3 (gamma-aminobutyric acid type A receptor subunit alpha3)
- GNA11 (G protein subunit alpha 11)
- KCNJ10 (potassium inwardly rectifying channel subfamily J member 10)
- KCNJ18 (potassium inwardly rectifying channel subfamily J member 18)
- SARS2 (seryl-tRNA synthetase 2, mitochondrial)
- SLC12A1 (solute carrier family 12 member 1)
- SLC12A3 (solute carrier family 12 member 3)
- TBCE (tubulin folding cofactor E)
- TRPM6 (transient receptor potential cation channel subfamily M member 6)
